Organism: Homo sapiens
Source: DSigDB
Evidence: approved drug, ChEMBL activity

Targets (2):
- CYP2D6 (cytochrome P450 family 2 subfamily D member 6 (gene/pseudogene)): Potency 6309.6 nM; AC50 6309.57 nM
- DRD1 (dopamine receptor D1): Potency 1000.0 nM

Compound: cyclobenzaprine
